# pihs, dataset: hp3b

Organism: Homo sapiens
Source: Enrichr library Enrichr Users Contributed Lists 2020
Set type: gene lists contributed by users
Resource: https://maayanlab.cloud/Enrichr

Genes (156):
PLPPR4, NACA, GBP1, ATP6V1D, MAX, AQP7, PTPN12, ERO1A, PAPPA2, DNAJB6, CLN3, SCARB1, CTTN, BST2, HTRA4, HCAR2, PARD6B, CPOX, PRRG3, KRT19, CD63, ASTE1, TNFRSF10B, IFI44L, MX1,
EIF4E, SLC38A3, PRX, MX2, VEGFC, GPIHBP1, GLRX3, MIR365A, JPH2, USP18, MSRB1, HTRA1, TATDN2, CALML3, BCAP31, NPTN, NTRK2, AIF1L, SLC2A4, USP41P, TAF7, FIRRE, DDX55, TRMT112, INHBA,
EPO, BTNL9, GBP3, NPNT, POLR2H, RSL24D1, CA4, TET3, ZMAT2, PSME1, PDZD7, HERPUD1, IFIT1B, SPAG4, BLCAP, TM2D3, AQP7P3, EZR, CYP26A1, GNAI3, RCC1, FEZ2, DLG3, IST1, HK2,
LRRC1, TLE6, BCL6, DUSP1, DCUN1D3, IFI27L1, ZMYND8, ADAM2, AK6, LONRF1, ATP6V0E1, IFI27, PROCR, KCNK1, VIT, COL17A1, VSIG10L, PPP1R1C, CEBPG, TMCO1, FSTL3, SMTNL1, TNFRSF10D, PSMD12, TPBG,
MAPRE1, PPP1R21, SPCS2, CCR5, KYAT1, RDH13, EFNB1, TMEM59, FABP4, RASGRF2, CCNY, RARRES1, SRSF3, CCDC127, IFIT1, HCAR3, SDF2, TENM4, IKBKB, KIAA0753, AQP7B, TMEM128, RIOK1, TGM1, MORF4L2,
PSMA5, TMEM45A, LEPROTL1, NNAT, EMC7, TNFRSF10C, IFITM3, TRIML2, HARS2, IFI27L2, LTF, IFIT2, TIMP3, PLEKHA2, NDRG1, IFITM1, SH3PXD2A, SEC11A, TNFRSF10A, UGCG, BZW1, SLC60A1, CD300LG, HSBP1, SARAF,
GBP2, FLT1, ERGIC1, MDH1, PLAC8, ARHGEF4
